GO term: regulation of phenotypic switching
Species: Candida albicans SC5314
Database: Gene Ontology annotations
Description: Any process that modulates the frequency, rate or extent of phenotypic switching.
Identifier: GO:1900239
Parent terms: is a regulation of cellular process
Regulates: regulates phenotypic switching
Child terms with annotated genes: negative regulation of phenotypic switching (3); positive regulation of phenotypic switching (11)
Aspect: biological process
Evidence codes: IGI genetic interaction; IMP mutant phenotype

Genes annotated directly (21):
- HDA1 (histone deacetylase): acts upstream of or within, IMP PMID:11404352
- WOR4 (Wor4p): acts upstream of or within, IMP PMID:26772749
- NCE103 (carbonate dehydratase): acts upstream of or within, IMP PMID:19200725
- HXK1 (hexokinase 1): acts upstream of or within, IMP PMID:27153757
- SWR1 (chromatin-remodeling protein): acts upstream of or within, IMP PMID:25862154; IMP PMID:40988556
- OFR1 (Ofr1p): acts upstream of or within, IMP PMID:27118591
- HIR1 (Hir1p): acts upstream of or within, IGI with CGD:CAL0004103 PMID:23417560
- TPK2 (cAMP-dependent protein kinase catalytic subunit): acts upstream of or within, IGI with CGD:CAL0000200060 PMID:28370450
- CYR1 (adenylate cyclase): acts upstream of or within, IMP PMID:19200725
- AHR1 (Zn(II)2Cys6 transcription factor AHR1): acts upstream of or within, IGI with CGD:CAL0000906 PMID:21315072; IMP PMID:21315072
- YAF9 (Yaf9p): acts upstream of or within, IMP PMID:40988556
- RTT109 (H3 histone acetyltransferase): acts upstream of or within, IMP PMID:21749487
- CAC2 (Cac2p): acts upstream of or within, IGI with CGD:CAL0004571 PMID:23417560
- ESA1 (NuA4 histone acetyltransferase complex catalytic subunit): acts upstream of or within, IMP PMID:40988556
- EFG1 (KilA-N domain-containing central transcriptional regulator EFG1): acts upstream of or within, IMP PMID:17880264
- FGR3 (Fgr3p): acts upstream of or within, IMP PMID:26112173
- CZF1 (Zn(II)2Cys6 transcription factor CZRF1): acts upstream of or within, IMP PMID:9593148
- TPK1 (cAMP-dependent protein kinase catalytic subunit TPK1): acts upstream of or within, IGI with CGD:CAL0000181882 PMID:28370450
- MTLA1 (Mtla1p): acts upstream of or within, IMP PMID:16087738; IMP PMID:14622594
- WOR1 (transcription factor WOR1): acts upstream of or within, IMP PMID:17880264; IMP PMID:16905649
- HST3 (NAD-dependent histone deacetylase): acts upstream of or within, IMP PMID:21749487

Further genes annotated to more specific terms (10):
- WOR2 (Zn(II)2Cys6 transcription factor WOR2)
- OFI1 (Ofi1p)
- MTLALPHA2
- RAS1 (Ras family GTPase)
- WOR3 (Wor3p)
- RHO1 (Rho family GTPase)
- PDE2 (3',5'-cyclic-nucleotide phosphodiesterase)
- SAC7 (Sac7p)
- FLO8 (Flo8p)
- EFH1 (KilA-N domain-containing transcriptional regulator EFH1)
